ISOTETRANDRINE
Homo sapiens, Probes & Drugs

Targets (4):
- DRD2 (dopamine receptor D2): biochemical pActivity 6.17
- LEF: biochemical pActivity 4.7
- TGR: biochemical pActivity 4.45
- DRD1 (dopamine receptor D1): biochemical pActivity 4.48
